Murray valley encephalitis virus (strain MVE-1-51): curated Gene Ontology annotations
Source: UniProt-GOA
Evidence codes: EXP inferred from experiment; ISS sequence or structural similarity

ATP hydrolysis activity (molecular function, GO:0016887)
- P05769 (Genome polyprotein): enables, EXP PMID:19793813

extracellular region (cellular component, GO:0005576)
- P05769: located in, ISS

host cell cytoplasm (cellular component, GO:0030430)
- P05769: located in, ISS

host cell endoplasmic reticulum membrane (cellular component, GO:0044167)
- P05769: located in, ISS

host cell nucleus (cellular component, GO:0042025)
- P05769: located in, ISS

virion membrane (cellular component, GO:0055036)
- P05769: located in, ISS
